GO term: T-helper 1 cell lineage commitment
Species: Gallus gallus
Database: Gene Ontology annotations
Description: The process in which a CD4-positive, alpha-beta T cell becomes committed to becoming a T-helper 1 cell, a CD4-positive, alpha-beta T cell specialized to promote immunological processes often associated with resistance to intracellular bacteria, fungi, and protozoa, and pathological conditions such as arthritis.
Identifier: GO:0002296
Synonyms: T-helper 1 cell fate commitment; Th1 cell lineage commitment; Th1 fate commitment
Parent terms: is a T-helper cell lineage commitment; part of T-helper 1 cell differentiation
Aspect: biological process
Evidence codes: IEA electronic annotation

Genes annotated directly (2):
- TBX21 (T-box transcription factor 21): involved in, IEA
- MTOR (mechanistic target of rapamycin): involved in, IEA
